Organism: Mus musculus
Source: Enrichr library MGI Mammalian Phenotype 2017
Set type: genes associated with a phenotype

Genes (45):
Ace, Aprt, Arid5b, C1galt1, Cd1d1, Col4a4, Crim1, Cxcr3, Cyp19a1, Dnase1, Efs, Fah, Fas, Foxo3, Gata5, Gne, Golm1, Gpr132, Htr3a, Ighm, Kit, Lrrk2, Map3k14, Mark2, Mmut,
Psap, Nos3, Nphp3, Pip4k2c, Pkd1, Ptgs2, REN, Sgpl1, Slc19a3, Slc26a1, Slc2a9, Slc3a1, Tiparp, Tnfaip3, Tnfrsf13b, TP63, Trpv1, Trpv5, Wdr83, Zfp950

Gene set: MP:0001859 kidney inflammation
